# RNAi effector complex

Organism: Drosophila melanogaster
Source: Gene Ontology annotations
Aspect: cellular component
Evidence codes: IEA electronic annotation

Any protein complex that mediates the effects of small interfering RNAs on gene expression. Most known examples contain one or more members of the Argonaute family of proteins.

Genes annotated directly (1):
- Tudor-SN (Tudor staphylococcal nuclease): part of, IEA

Further genes annotated to more specific terms (93):
- AGO1 (Argonaute-1)
- AGO2 (Argonaute 2)
- asRNA:CR46194 (antisense RNA:CR46194)
- bel (belle)
- blanks (blanks)
- Dcr-1 (Dicer-1)
- Dcr-2 (Dicer-2)
- DIP1 (DISCO Interacting Protein 1)
- Fmr1 (Fragile X messenger ribonucleoprotein 1)
- gw (gawky)
- lncRNA:CR43626 (long non-coding RNA:CR43626)
- lncRNA:CR43651 (long non-coding RNA:CR43651)
- lncRNA:CR44206 (long non-coding RNA:CR44206)
- lncRNA:CR44504 (long non-coding RNA:CR44504)
- lncRNA:CR45345 (long non-coding RNA:CR45345)
- lncRNA:CR45361 (long non-coding RNA:CR45361)
- lncRNA:CR45916 (long non-coding RNA:CR45916)
- lncRNA:CR45918 (long non-coding RNA:CR45918)
- lncRNA:CR45919 (long non-coding RNA:CR45919)
- lncRNA:CR45920 (long non-coding RNA:CR45920)
- lncRNA:CR46004 (long non-coding RNA:CR46004)
- lncRNA:let7C (let-7 Complex)
- loqs (loquacious)
- mir-1 (mir-1 stem loop)
- mir-10 (mir-10 stem loop)
- mir-100 (mir-100 stem loop)
- mir-1017 (mir-1017 stem loop)
- mir-11 (mir-11 stem loop)
- mir-124 (mir-124 stem loop)
- mir-125 (mir-125 stem loop)
- mir-133 (mir-133 stem loop)
- mir-13a (mir-13a stem loop)
- mir-13b-1 (mir-13b-1 stem loop)
- mir-13b-2 (mir-13b-2 stem loop)
- mir-14 (mir-14 stem loop)
- mir-184 (mir-184 stem loop)
- mir-190 (mir-190 stem loop)
- mir-210 (mir-210 stem loop)
- mir-219 (mir-219 stem loop)
- mir-2494 (mir-2494 stem loop)
- mir-274 (mir-274 stem loop)
- mir-276a (mir-276a stem loop)
- mir-276b (mir-276b stem loop)
- mir-277 (mir-277 stem loop)
- mir-280 (mir-280 stem loop)
- mir-281-1 (mir-281-1 stem loop)
- mir-281-2 (mir-281-2 stem loop)
- mir-282 (mir-282 stem loop)
- mir-284 (mir-284 stem loop)
- mir-285 (mir-285 stem loop)
- mir-287 (mir-287 stem loop)
- mir-288 (mir-288 stem loop)
- mir-289 (mir-289 stem loop)
- mir-2a-1 (mir-2a-1 stem loop)
- mir-2a-2 (mir-2a-2 stem loop)
- mir-2b-1 (mir-2b-1 stem loop)
- mir-2b-2 (mir-2b-2 stem loop)
- mir-2c (mir-2c stem loop)
- mir-304 (mir-304 stem loop)
- mir-305 (mir-305 stem loop)
- mir-306 (mir-306 stem loop)
- mir-314 (mir-314 stem loop)
- mir-316 (mir-316 stem loop)
- mir-317 (mir-317 stem loop)
- mir-318 (mir-318 stem loop)
- mir-33 (mir-33 stem loop)
- mir-375 (mir-375 stem loop)
- mir-5 (mir-5 stem loop)
- mir-6-1 (mir-6-1 stem loop)
- mir-6-2 (mir-6-2 stem loop)
- mir-6-3 (mir-6-3 stem loop)
- mir-7 (mir-7 stem loop)
- mir-79 (mir-79 stem loop)
- mir-8 (mir-8 stem loop)
- mir-927 (mir-927 stem loop)
- mir-929 (mir-929 stem loop)
- mir-932 (mir-932 stem loop)
- mir-965 (mir-965 stem loop)
- mir-969 (mir-969 stem loop)
- mir-981 (mir-981 stem loop)
- mir-983-1 (mir-983-1 stem loop)
- mir-983-2 (mir-983-2 stem loop)
- mir-987 (mir-987 stem loop)
- mir-988 (mir-988 stem loop)
- mir-993 (mir-993 stem loop)
- mir-995 (mir-995 stem loop)
- mir-999 (mir-999 stem loop)
- mir-9a (mir-9a stem loop)
- mir-9b (mir-9b stem loop)
- mir-iab-8 (mir-iab-8 stem loop)
- mir-let7 (let-7)
- r2d2 (r2d2)
- vig (vasa intronic gene)

Identifier: GO:0031332
Parent terms: is a ribonucleoprotein complex
Child terms with annotated genes: RISC complex (94)
